Organism: Mus musculus
Source: Gene Ontology annotations
Aspect: molecular function
Evidence codes: IBA biological aspect of ancestor

Genes annotated directly (1):
- Thumpd1 (THUMP domain containing 1): enables, IBA

GO term: protein-tRNA adaptor activity
The binding activity of a protein that brings together another protein and a tRNA, permitting those molecules to function in a coordinated way.
Identifier: GO:0180014
Parent terms: is a protein-RNA adaptor activity
